miR-652-3p (seed AUGGCGC)
Homo sapiens, TargetScanHuman 8.0

Members: hsa-miR-652-3p AAUGGCGCCACUAGGGUUGUG

Method: default predictions from seed matches in 3' UTRs; a lower score predicts stronger repression

Cumulative weighted context++ score -0.4 or lower (4):
CAPZB, ISL1, NPTN, TNRC6A

Score from -0.4 to -0.2 (9):
HSD3B7, KCNB1, KCNN3, KPNA1, NXF1, PRRX1, RPL28, TP53, UBE2I

Score weaker than -0.2, or not scored (4):
- GGCX (gamma-glutamyl carboxylase)
- HOXA9 (homeobox A9)
- RP1-170O19.20
- SLC35H1 (solute carrier family 35 member H1)
